protein/peptide accumulation: increased (hydroxyurea)
Saccharomyces cerevisiae S288C, Saccharomyces Genome Database phenotype annotations

Parent terms: is a protein/peptide accumulation: increased

Genes whose perturbation gives this phenotype (3):
- DDI1 (Ddi1p): null, classical genetics, cycloheximide (100μg/ml), genotoxin-induced degradation of Rpb1 completely inhibited in HU-treated cells PMID:31902667
- DIA2 (DNA-binding SCF ubiquitin ligase subunit DIA2): null, classical genetics, Mrc1p is stabilized in S phase arrested cells, where it is most unstable in wildtype cells PMID:19910927
- WSS1 (metalloendopeptidase WSS1): null, classical genetics, cycloheximide (100μg/mL), genotoxin-induced degradation of Rpb1 completely inhibited in HU-treated cells PMID:31902667; null, classical genetics, increased levels of Ddi1p when treated with hydroxyurea PMID:32130911
